# TEAD4 ECC1 HG19

Organism: Homo sapiens
Source: ChEA3, ENCODE ChIP-seq library
Content: genes bound by the factor in one ENCODE ChIP-seq experiment

Putative targets (1873):
ABCA17P, ABCA3, ABCB6, ABCB8, ABCD3, ABCE1, ABHD12, ACAA1, ACADVL, ACAP3, ACBD5, ACBD6, ACER3, ACLY, ACOT7, ACOT9, ACOX3, ACTB, ACTBL2, ACTN1, ACTN4, ADA, ADAMTS15, ADARB1, ADCK5,
ADGRF1, ADH5, ADHFE1, ADPRH, AEBP2, AFG3L2, AFMID, AGBL5, AGL, AGPAT2, AGPS, AHSA2P, AIF1L, AJUBA, AKAP8, AKIRIN2, AKT1S1, AKTIP, ALCAM, ALDH3A2, ALDH4A1, ALDOA, ALG10, ALG10B, ALG3,
ALS2CL, AMACR, AMD1, AMOTL2, ANAPC10, ANG, ANGEL1, ANGPTL2, ANKRD1, ANKRD13C, ANKRD13C-DT, ANKRD28, ANKRD37, ANKRD49, ANKRD50, ANKS3, ANLN, ANO6, ANO8, ANP32B, ANTKMT, ANXA7, ANXA9, AP2M1, AP3S2,
AP4B1, AP5M1, APEH, APLP1, APOL2, APOLD1, APPBP2, APRT, ARAP2, ARFGEF1, ARFRP1, ARG2, ARHGAP1, ARHGAP10, ARHGAP23, ARHGAP29, ARHGDIA, ARHGEF10, ARHGEF17, ARHGEF19, ARHGEF37, ARID1A, ARID3A, ARL15, ARL16,
ARL4A, ARL6IP6, ARNT, ARRB2, ARSJ, ARSK, ASB1, ASXL1, ATAD2, ATF1, ATF7IP, ATG16L1, ATG4C, ATG5, ATL3, ATOH1, ATP1A1, ATP5MF, ATP5MF-PTCD1, ATP6V0C, ATP6V1A, ATP6V1F, ATP8B1, ATRIP, ATRN,
ATXN2L, AUP1, AURKAIP1, AVPI1, AZIN1, B3GALT4, B3GNT2, B4GALNT1, B4GALT4, BACH2, BAG5, BAGE, BAGE2, BAGE3, BAGE4, BAGE5, BANF1, BCAM, BCL2L15, BCL6, BCL9L, BCLAF1, BDH2, BEND6, BIRC6,
BLCAP, BMF, BMI1, BMP2K, BMS1, BNIP2, BNIP3, BOK-AS1, BRCA2, BRD8, BRIX1, BRPF3, BRWD1, BUB1B, BUD31, BYSL, C2CD5, CAHM, CALD1, CALM1, CALM3, CAMKMT, CAMSAP2, CAMTA1, CAPN2,
CAPNS1, CAPRIN2, CAPS, CARD10, CASC3, CASKIN2, CASP7, CASZ1, CAVIN1, CAVIN2, CBX5, CCAR2, CCDC102B, CCDC106, CCDC107, CCDC12, CCDC137, CCDC142, CCDC159, CCDC33, CCDC57, CCDC59, CCDC77, CCDC88A, CCDC90B,
CCN2, CCNB2, CCNC, CCND1, CCNG2, CCNI, CCNK, CCNL1, CCNO, CCNT2, CCSER1, CD2BP2, CD55, CD59, CD82, CDC37L1, CDC42BPA, CDC42EP1, CDC7, CDCA7L, CDH2, CDK19, CDK5, CDK5RAP2, CDKN1C,
CDKN2A, CDKN2B, CDKN2B-AS1, CDS1, CENPA, CENPB, CENPF, CENPL, CENPU, CEP135, CEP290, CEP95, CFAP45, CFAP73, CFL1, CFLAR, CGB2, CHAC1, CHAMP1, CHCHD3, CHD7, CHD9, CHERP, CHTOP, CIAO1,
CIAO3, CIB4, CIRBP, CIRBP-AS1, CISH, CLCC1, CLCF1, CLCN6, CLDN16, CLDN3, CLDND1, CLEC16A, CLIC3, CLIC4, CLK1, CLPX, CLTB, CLTC, CLU, CLVS1, CLYBL, CNKSR1, CNKSR3, CNN2, CNNM2,
CNOT6, CNOT9, CNPY4, COA4, COA8, COG3, COL12A1, COMMD4, COP1, COPS7B, COQ3, COQ8A, CORO1C, COX15, COX16, COX20, COX4I1, COX8A, COXFA4, CP, CPE, CPEB3, CPLX2, CPNE1, CPSF1,
CREB3L2, CREB3L4, CREBL2, CREG1, CREM, CRIPTO, CRY1, CRYAB, CRYBG2, CSDE1, CSE1L, CSRP2, CST6, CSTF3, CTDP1, CTDSP2, CTDSPL2, CTF1, CTNNA1, CTNNAL1, CTNNB1, CTNS, CTU2, CUEDC1, CUL4A,
CUTC, CWF19L1, CXADR, CXXC1, CYB5D2, CYBRD1, CYFIP1, CYP2U1, DAGLB, DARS2, DBF4, DBT, DCAF10, DCAF11, DCLK2, DCLRE1B, DCP1A, DCTPP1, DDAH1, DDAH2, DDHD2, DDX17, DDX31, DDX3X, DDX5,
DDX50, DDX51, DDX55, DDX59, DELE1, DENND1B, DGCR8, DHRS13, DHRS3, DHX29, DHX30, DIAPH1, DLAT, DLEU1, DLG4, DLGAP1-AS1, DLL4, DLX4, DMTF1, DNAAF10, DNAAF11, DNAH14, DNAI4, DNAJA1, DNAJB11,
DNAJB12, DNAJB14, DNAJB2, DNAJB5, DNAJC1, DNAJC11, DNAJC14, DNAJC5B, DNAJC9, DOCK8, DPAGT1, DPP9, DPY19L4, DR1, DRAP1, DRG2, DSP, DSTN, DSTYK, DTWD1, DTWD2, DUSP1, DUSP2, DUSP23, DUSP3,
DUSP5, DUT, DVL2, DXO, DYNC2I2, DYNLT2B, DZIP1L, E2F6, E2F7, EBLN3P, ECE2, ECH1, ECI1, EDC3, EED, EEF1A1, EEF2K, EFR3B, EGFEM1P, EID2, EIF1AD, EIF1B, EIF1B-AS1, EIF2B3, EIF2B5,
EIF2S2, EIF3D, EIF3F, EIF3M, EIF4A2, EIF4G2, EIF5, ELF3, ELOB, EMC1, EMC6, EMC8, EME2, EMG1, EMP1, EMX2, ENAH, EPB41L4A-DT, EPC1, EPCAM, EPHA2, EPHB3, EPM2AIP1, EPN1, EPS8L1,
ERBB3, ERBIN, ERC1, ERCC3, ERCC6L2-AS1, ERLIN2, ESRP1, ETAA1, ETNK1, ETS2, ETV4, ETV6, EWSR1, EXOC5, EXOSC8, EXT1, EYA4, EZR, F2RL1, FABP3, FAF1, FAF2, FAHD1, FAM110C, FAM151B,
FAM186A, FAM3C, FAM43A, FAN1, FANCC, FARSB, FAS, FASN, FASTKD1, FAT2, FBF1, FBLN5, FBXO15, FBXO16, FBXO22, FBXO31, FBXO38, FCHSD2, FECH, FEM1A, FEM1C, FGD6, FGF18, FGFR3, FGFRL1,
FIGN, FIGNL1, FKBP15, FKBP9, FLII, FLT3, FNDC3A, FNDC3B, FOS, FOSB, FOSL1, FOSL2, FOXJ3, FOXM1, FOXO3, FRA10AC1, FRAS1, FRAT1, FRAT2, FSTL3, FTSJ1, FTSJ3, FUBP1, FUNDC1, FUS,
FUT4, FXR1, FZD5, G0S2, GABARAP, GABARAPL1, GABPB1, GABPB1-IT1, GABPB2, GADD45A, GADD45B, GADD45G, GALE, GANAB, GAPDH, GAREM1, GART, GAS2L1, GAS2L3, GBA1, GCAT, GCHFR, GCN1, GCNT2, GEMIN8P4,
GGCT, GGCX, GIN1, GINS1, GIPC1, GLIPR1L1, GLIS3, GLIS3-AS1, GLOD4, GLRA1, GLRA3, GLT8D2, GLUD1, GMPR2, GNE, GNL3L, GNPNAT1, GOLGA1, GOLGA8B, GORASP2, GOT2, GPAA1, GPAT3, GPATCH4, GPBP1,
GPBP1L1, GPD2, GPN1, GPN3, GPR157, GPR39, GPRC5A, GPSM2, GPX8, GRHL2, GRK4, GRN, GRSF1, GSK3A, GSTA4, GSTT1, GTF2A1, GTF3C4, GTPBP3, GXYLT1, H2AC21, H2AC6, H2AX, H2BC4, H3-3A,
H3C2, H3P6, H4C2, H4C8, HACD1, HAGH, HAUS8, HCG11, HDHD5-AS1, HEATR1, HEATR5A, HEBP2, HECTD2, HERC3, HERC5, HES2, HES4, HEXIM1, HGS, HIRA, HIVEP2, HLTF, HMGA2, HMGB2, HMGN3,
HMGN4, HMGXB4, HMMR, HNRNPA1, HNRNPA1P10, HNRNPA2B1, HNRNPA3, HNRNPD, HNRNPH1, HNRNPH3, HNRNPL, HNRNPM, HNRNPUL2, HNRNPUL2-BSCL2, HOTAIRM1, HOXA1, HOXB4, HOXB6, HOXD8, HPS3, HPS4, HRCT1, HRH1, HSBP1L1, HSF2BP,
HSPA4L, HSPA6, HSPA9, HSPB1, HSPBAP1, HSPD1, HSPE1, HSPE1-MOB4, HTRA2, ID1, ID4, IDH3B, IDUA, IER2, IER3, IFIT3, IFITM3, IFRD1, IFT74, IFT88, IGF2BP3, IGFBP3, IGFBP5, IGFBP6, IGHMBP2,
IGSF9, IL17RE, ILF2, ILF3, IMPA2, IMPACT, IMPDH2, INA, ING3, ING4, INO80C, INTS10, INTS5, INTS8, IPO13, IQGAP2, IRF2BPL, ISCA2, ISL2, IST1, ISY1, ISY1-RAB43, ITFG1, ITGA3, ITGB1,
ITGB4, ITM2B, ITM2C, ITPK1-AS1, ITPR2, IWS1, IZUMO4, JADE1, JAK2, JDP2, JMJD7, JMJD7-PLA2G4B, JMJD8, JPX, JUNB, JUND, JUP, KANK2, KANK3, KAT6A, KAT6B, KAZALD1, KBTBD4, KCNE3, KCNF1,
KCNJ13, KCTD11, KCTD20, KDM1A, KDM5A, KDM7A, KDSR, KEAP1, KHDRBS1, KIAA1143, KIF15, KIF20A, KIF22, KIF26B, KIF3A, KIFBP, KISS1, KITLG, KLF10, KLF11, KLF3, KLF3-AS1, KLF5, KLHDC2, KLHDC7A,
KLHL14, KLHL20, KLHL30, KLHL42, KLLN, KMT2A, KMT5B, KNL1, KNTC1, KPNA3, KPNA4, KPTN, KRAS, KREMEN2, KRT17, KRT19, KRT80, KTN1, KTN1-AS1, KYAT3, LACTB2, LAMB2, LAMB3, LAMC2, LAMTOR5,
LARGE2, LARS1, LASP1, LATS1, LATS2, LCA5, LCMT2, LCN2, LCOR, LCORL, LDB1, LDB3, LDHA, LDLR, LEMD3, LGALS1, LIMS1, LIN54, LINC00111, LINC00113, LINC00265, LINC00336, LLGL2, LMCD1, LMF2,
LMNA, LMOD1, LNPEP, LNX1, LOXL1, LPCAT3, LPIN1, LPP, LPP-AS2, LRATD2, LRCH3, LRP2, LRP6, LRPPRC, LRRC27, LRRC56, LRRC58, LRRK2, LRRN4, LSM14A, LSM14B, LSM6, LSM7, LSR, LTA4H,
LTBP2, LTBR, LY6K, LYPD1, MACC1, MACROD1, MAD2L1BP, MAEA, MAFF, MAGEF1, MAGI1, MALAT1, MALL, MALT1, MAMDC2, MAML1, MAML3, MANSC1, MAP1LC3B, MAP3K1, MAP3K13, MAP3K4, MAP3K5, MAP3K8, MAPDA,
MAPK14, MAPK1IP1L, MAPK6, MAPKAPK3, MAPKBP1, MARCHF5, MARCHF6, MARCHF7, MARF1, MAT2A, MATCAP2, MATN3, MB, MBD2, MBIP, MBLAC2, MBNL1-AS1, MBNL2, MC1R, MCC, MCCC1, MCEE, MCM5, MCOLN3, MDH1,
MDM2, MED16, MED18, MED20, MED21, MED23, MEF2D, MELTF-AS1, MEMO1, MEOX1, MET, METAP2, METTL17, METTL21A, MEX3A, MFGE8, MFSD11, MICAL2, MIEF2, MIER1, MIF, MIF4GD, MINDY2, MIR1292, MIR1538,
MIR1539, MIR1908, MIR1915, MIR196B, MIR203A, MIR203B, MIR22HG, MIR3175, MIR3188, MIR3193, MIR3615, MIR3654, MIR3663, MIR378D2, MIR3926-1, MIR3926-2, MIR3936, MIR4279, MIR4492, MIR4521, MIR4530, MIR4638, MIR4645, MIR4651, MIR4657,
MIR4669, MIR4674, MIR4738, MIR4785, MIR484, MIR564, MIR591, MIR663A, MIR7-3HG, MIRLET7BHG, MIRLET7I, MKI67, MLH1, MMAA, MND1, MOB3A, MORC3, MORF4L1, MPC1, MPHOSPH10, MRE11, MRFAP1, MRFAP1L1, MRM3, MRPL12,
MRPL21, MRPL23, MRPL24, MRPL34, MRPL38, MRPL39, MRPL40, MRPL44, MRPL48, MRPL53, MRPL57, MRPL58, MRPS12, MRPS34, MRRF, MRTO4, MSANTD4, MSH2, MSRB3, MTAP, MTERF3, MTF2, MTFR2, MTHFD1L, MTHFD2,
MTHFD2L, MTHFR, MTHFS, MTIF2, MTIF3, MTREX, MTUS1, MYC, MYCBP2, MYH10, MYH9, MYL12A, MYL12B, MYL6, MYL9, MYLK3, MYNN, MYO9B, MYOF, MYORG, MZT2A, NAA50, NAB1, NAB2, NABP2,
NACA, NANOS1, NANP, NANS, NAP1L4, NAPEPLD, NAXD, NBEAL1, NBN, NBPF1, NCAPH, NCAPH2, NCBP1, NCBP2, NCEH1, NDC1, NDE1, NDST2, NDST3, NDUFAF1, NDUFS3, NDUFS7, NEBL, NECTIN1, NECTIN2,
NEDD8, NEDD8-MDP1, NEDD9, NELFA, NEXN, NFAT5, NFATC2IP, NFATC4, NFE2L1, NFIA, NFKBIA, NFU1, NFX1, NFYC, NHERF1, NKTR, NLRP14, NOC3L, NOC4L, NOCT, NOLC1, NOP10, NOP14, NOP2, NOP56,
NOTCH1, NPC1, NPC2, NPLOC4, NPR3, NR4A3, NRF1, NRG4, NRL, NSL1, NSMCE4A, NSUN5, NT5C2, NTHL1, NUAK2, NUCKS1, NUCLEOLIN, NUDCD2, NUDT15, NUDT18, NUDT19, NUP107, NUTF2, NXNL2, NXT1,
OAZ1, ODAD3, OGFOD2, OGT, OLMALINC, OPTN, ORAI3, OSBP, OSBPL10, OSGIN1, OSMR, OSR2, OTUD1, OVOL1, OVOL2, P2RY2, P4HTM, PA2G4, PAAF1, PACS1, PAFAH2, PAICS, PAK1, PALMD, PALS1,
PANK2, PANX1, PAPSS1, PARN, PARP2, PARVA, PAX8, PAXBP1-AS1, PCBD2, PCBP2, PCCA, PCDH9, PCF11, PCID2, PCM1, PCNP, PCYT1A, PDAP1, PDCD10, PDCD6IP, PDE12, PDE6B, PDGFA, PDK2, PDP1,
PDSS2, PDZD8, PELI2, PET117, PEX12, PFKM, PGAM5, PGK1, PHAX, PHB2, PHF8, PHIP, PHKB, PHKG2, PHLDA1, PHLDA2, PHLDA3, PHLPP1, PICALM, PIEZO1, PIK3R1, PIK3R3, PIP4K2B, PIPOX, PJA2,
PKM, PKP2, PLA2G4B, PLA2R1, PLAA, PLAAT1, PLCB4, PLCE1, PLD1, PLD6, PLEKHA1, PLEKHA2, PLEKHA8P1, PLEKHD1, PLEKHG3, PLEKHG4, PLEKHH1, PLK2, PLK3, PLPBP, PLPP6, PLS1, PLS3, PNO1, PNPLA2,
PNRC2, POC1A, POC1B, POC1B-GALNT4, POFUT4, POGZ, POLD1, POLDIP3, POLE, POLE3, POLG, POLG2, POLI, POLR1F, POLR1H, POLR2H, POLR2M, POLR3B, POLR3E, POLR3G, POLRMT, POR, POT1, PPARD, PPAT,
PPFIBP1, PPIA, PPIB, PPIL1, PPM1H, PPM1K, PPP1CC, PPP1R35, PPP1R37, PPP2CB, PPP2R3A, PPP2R5A, PPP2R5E, PPP3CB, PPP3R1, PPP4R3B, PPP5C, PPP6R1, PPP6R3, PRC1, PRDX5, PRDX6, PRECSIT, PREPL, PRKAB2,
PRKCI, PRKCSH, PRMT5, PRMT9, PRP4K, PRPF38B, PRPS1, PRPSAP1, PRR11, PRSS1, PRSS22, PRTG, PRUNE2, PSAT1, PSMC5, PSMD5, PSMD7, PTBP1, PTDSS1, PTEN, PTGER2, PTGES3, PTGR2, PTMA, PTPN11,
PTPN14, PTPN21, PTPN23, PTPRG, PTPRJ, PTPRK, PUM1, PURG, PUSL1, PVR, PXDC1, PXMP2, PXT1, PXYLP1, PYROXD2, RAB10, RAB11A, RAB11B, RAB28, RAB2A, RAB30, RAB34, RAB37, RABEPK, RACK1,
RAD1, RAD23B, RAD51D, RAD52, RAD54L, RAF1, RAI1, RAI14, RALBP1, RANBP3, RAPGEF3, RASEF, RASGEF1B, RASL10B, RASSF3, RASSF7, RBBP5, RBFA, RBL1, RBM12, RBM14, RBM14-RBM4, RBM17, RBM18, RBM22,
RBM39, RBM47, RBM8A, RBMS2, RBMS3, RBMXL1, RBPJ, RC3H2, RCC1, RCHY1, RDX, RECQL5, RELT, REPIN1, REST, REV1, REV3L, RFC1, RFC3, RFC4, RFX3, RGS10, RHBDD3, RHBDF1, RHOBTB2,
RHOBTB3, RHOD, RHOT1, RIC8B, RIGI, RIOK3, RMRP, RNASE4, RND3, RNF166, RNF168, RNF19A, RNF207, RNF223, RNF224, RNF39, RNF44, RNH1, RNU11, RNU12, RNU4ATAC, RNU6ATAC, ROCK2, RPAP1, RPH3A,
RPL13, RPL23A, RPL27, RPL29, RPL3, RPL31, RPL32, RPL35, RPL5, RPPH1, RPS11, RPS13, RPS20, RPS29, RPS3A, RPS6KA4, RPSA, RPSA2, RPSAP52, RRAS, RRM1, RRP1, RRP15, RRP1B, RSAD1,
RSPH3, RSRC2, RTTN, RUFY1, RUSC1-AS1, S100A11, S100A13, S100A4, S100PBP, SACK1H, SACM1L, SAP30BP, SARS2, SAV1, SBF2, SCAF8, SCAMP1, SCAMP3, SCAMP5, SCAND3, SCD, SCEL, SCGB1D2, SCNN1A, SCNN1G,
SCRIB, SDC2, SEC22C, SEC31A, SEC63, SECISBP2, SEMA3B, SEMA3C, SEMA6A, SENP1, SEPTIN10, SEPTIN11, SEPTIN7, SERPINI1, SERTAD1, SERTAD2, SERTM1, SET, SETD1A, SETD3, SETX, SF3B2, SF3B4, SFPQ, SFR1,
SFSWAP, SFTPD, SGMS1, SGMS2, SH3D19, SH3GL1, SH3RF1, SH3TC2, SHB, SHF, SHLD2, SHPK, SHROOM3, SHTN1, SIAH2, SIKE1, SIRT1, SIRT4, SKA2, SKA3, SKIC3, SKIL, SLBP, SLC11A2, SLC12A4,
SLC16A5, SLC20A2, SLC25A15, SLC25A23, SLC25A28, SLC25A30, SLC25A38, SLC25A40, SLC25A45, SLC25A51, SLC27A4, SLC2A1, SLC30A6, SLC31A1, SLC34A2, SLC35A3, SLC35B1, SLC35E4, SLC35F4, SLC35F5, SLC35G1, SLC38A1, SLC39A1, SLC39A13, SLC44A1,
SLC4A1AP, SLC4A2, SLC50A1, SLC60A2, SLC66A3, SLC6A13, SLC7A11, SLC9A1, SLCO4C1, SLF2, SLIT3, SLPI, SLTM, SLX9, SMAD3, SMAD6, SMARCA2, SMARCC2, SMARCD2, SMC3, SMC5, SMG9, SMNDC1, SMO, SMPDL3A,
SNAPC5, SNAR-G2, SND1-IT1, SNHG11, SNHG12, SNHG3, SNHG5, SNORD42B, SNORD48, SNORD54, SNORD95, SNRNP200, SNRPC, SNRPD3, SNUPN, SNX18, SNX3, SNX5, SOCS3, SON, SORL1, SOSTDC1, SOWAHC, SPATA24, SPPL2B,
SPRED2, SPRY1, SPRY2, SPSB3, SPTAN1, SPTBN5, SRA1, SRBD1, SREBF2, SREK1, SRF, SRI, SRRD, SRSF2, SRSF3, SRSF5, SRSF7, SSBP1, SSBP2, SSPN, SSR3, ST6GAL2, STAG1, STAMBPL1, STARD10,
STARD4, STAT1, STAT2, STAT3, STIM2, STK25, STK38L, STN1, STRADA, STRN, STX10, STX19, STX7, STYK1, SUGT1, SULT1A2, SULT1C2, SULT1E1, SUMF2, SUPT16H, SUPT3H, SUPT4H1, SUPT7L, SVIL, SVIP,
SWAP70, SYCE2, SYDE1, SYDE2, SYF2, SYNCRIP, SYNGR2, SYNJ1, SYNJ2, SYNRG, SYT8, TACSTD2, TAF1B, TAF5, TAF6, TAGLN, TAGLN2, TATDN3, TAX1BP3, TBC1D12, TBC1D17, TBC1D9, TBCCD1, TBCD, TBCE,
TBL1X, TBL1XR1, TCAF1, TCEANC2, TCF7L2, TCTN3, TDRD3, TEAD1, TEAD4, TENT5B, TERT, TEX261, TFAP4, TGFA, TGIF2, THAP1, THAP12, THAP6, THBS1, THUMPD1, TIA1, TIMELESS, TIMM21, TIMP2, TINAGL1,
TINF2, TIPARP, TJP2, TK1, TLE3, TLN2, TM9SF1, TMBIM4, TMED2, TMEM106C, TMEM127, TMEM139, TMEM144, TMEM14C, TMEM150A, TMEM181, TMEM184A, TMEM185B, TMEM192, TMEM198B, TMEM205, TMEM222, TMEM242, TMEM42, TMEM44,
TMEM59, TMEM87A, TMPRSS4, TMPRSS7, TMSB10, TMT1B, TMTC3, TMX3, TNC, TNFAIP1, TNFRSF10B, TNFSF15, TNPO1, TNRC18, TOMM20, TOMM6, TOP2B, TOP3B, TOR1AIP1, TPD52L2, TPM1, TPRKB, TPT1, TRA2B, TRAF3IP2-AS1,
TRAF4, TRAM1, TRAM2, TRANK1, TRAPPC8, TRHDE, TRIB1, TRIM2, TRIM37, TRIM5, TRIM6, TRIM6-TRIM34, TRIM8, TRIP6, TRMT1, TRMT112, TRMT44, TRMT61B, TRNP1, TRUB1, TSC2, TSC22D2, TSHR, TSLIG3A, TSTD2,
TTC19, TTC21B, TTC23, TTC31, TTC32, TTC33, TTI2, TUBA1B, TUBA1C, TUBA8, TUBB4B, TUBB6, TUBG2, TUBGCP3, TUFT1, TULP3, TUSC1, TXLNA, TXNDC11, TXNL4A, TYSND1, U2SURP, UBALD1, UBAP2L, UBASH3B,
UBB, UBC, UBE2E2, UBE4A, UBL7, UBXN4, UEVLD, UGP2, UNC45A, UNK, UPF3A, UPK3B, UQCRC2, USP13, USP2, USP24, USP36, USP37, USP4, USP53, USP7, USPL1, UTP14A, UTP3, VASH2,
VASP, VDAC1, VDAC2, VEZF1, VEZT, VKORC1, VKORC1L1, VPS13A, VPS28, VPS33A, VRK1, VTRNA1-1, VTRNA1-2, VTRNA1-3, VTRNA2-1, VWA5B2, VWC2L, WASL, WBP11, WBP4, WDPCP, WDR11, WDR41, WDR45B, WDR81,
WDSUB1, WEE1, WFDC21P, WIPF2, WIPI1, WRN, WRNIP1, WTIP, WWC2, WWTR1-AS1, XBP1, XKR4, XKR7, XKR8, XKR9, XPOT, YAP1, YARS1, YBEY, YDJC, YEATS4, YOD1, YPEL3, YRDC, YTHDC1,
YTHDF2, YWHAE, YWHAG, YWHAH, ZBED11, ZBED3, ZBED5, ZBTB1, ZBTB11, ZBTB25, ZBTB35, ZBTB45, ZBTB5, ZBTB6, ZC3H10, ZC3H11A, ZC3H6, ZCCHC3, ZCCHC4, ZCCHC7, ZCCHC8, ZCCHC9, ZDHHC5, ZFAND3, ZFP36L1,
ZFP36L2, ZFP62, ZFP69B, ZGPAT, ZIC2, ZMIZ1, ZNF106, ZNF140, ZNF141, ZNF143, ZNF169, ZNF175, ZNF181, ZNF214, ZNF227, ZNF234, ZNF239, ZNF276, ZNF280D, ZNF326, ZNF335, ZNF337, ZNF34, ZNF341, ZNF384,
ZNF391, ZNF408, ZNF410, ZNF432, ZNF446, ZNF497, ZNF503, ZNF542P, ZNF581, ZNF641, ZNF672, ZNF76, ZNF763, ZNF83, ZNF860, ZNF878, ZNHIT2, ZNHIT6, ZSCAN9, ZSWIM6, ZSWIM7, ZYX, ZZEF1
